Organism: Homo sapiens
Source: Harmonizome dataset GO Biological Process Annotations
Set type: biological process
Association: gene-biological process associations from curated gene annotations
Measurement: association by literature curation

Genes (13):
- CMPK1 (cytidine/uridine monophosphate kinase 1)
- CMPK2 (cytidine/uridine monophosphate kinase 2)
- DTYMK (deoxythymidylate kinase)
- DUT (deoxyuridine triphosphatase)
- MBD4 (methyl-CpG binding domain 4, DNA glycosylase)
- NT5C (5', 3'-nucleotidase, cytosolic)
- NT5M (5',3'-nucleotidase, mitochondrial)
- NTHL1 (nth like DNA glycosylase 1)
- SMUG1 (single-strand-selective monofunctional uracil-DNA glycosylase 1)
- TBPL1 (TATA-box binding protein like 1)
- TDG (thymine DNA glycosylase)
- TYMS (thymidylate synthetase)
- UNG (uracil DNA glycosylase)

Gene list: pyrimidine deoxyribonucleotide metabolic process
The chemical reactions and pathways involving a pyrimidine deoxynucleotide, a compound consisting of nucleoside (a pyrimidine base linked to a deoxyribose sugar) esterified with a phosphate group at either the 3' or 5'-hydroxyl group of the sugar. (Gene Ontology, GO_0009219)
Link: http://amigo.geneontology.org/amigo/term/GO:0009219
